Organism: Mus musculus
Source: MSigDB 2026.2.Mm, Reactome pathways

Members (19):
Akr1cl Cyp8b1 Akr1c18 Akr1c6 Akr1c13 Akr1c14 Nr1h4 Hsd3b7 Akr1c19 Akr1d1 Akr1c21 Rxra Akr1c20 Cyp27a1 Cyp7b1 Akr1c12 Ncoa2 Ncoa1 Cyp7a1

Set: REACTOME_SYNTHESIS_OF_BILE_ACIDS_AND_BILE_SALTS_VIA_27_HYDROXYCHOLESTEROL
Synthesis of bile acids and bile salts via 27-hydroxycholesterol
Exact source: R-MMU-193807
